Organism: Candida albicans SC5314
Source: Candida Genome Database phenotype annotations

Genes whose perturbation gives this phenotype (2):
- FAD2 (Fad2p): null, homozygous diploid, classical genetics PMID:16622072
- FAD3 (Fad3p): null, homozygous diploid, classical genetics, abnormal polyunsaturated fatty acid composition PMID:16622072

Phenotype: chemical compound accumulation: abnormal (polyunsaturated fatty acid)
Parent terms: is a chemical compound accumulation: abnormal
